sperm plasma membrane
Rattus norvegicus, Gene Ontology annotations

A plasma membrane that is part of a sperm cell.

Identifier: GO:0097524
Parent terms: is a plasma membrane
Child terms with annotated genes: sperm head plasma membrane (13)
Aspect: cellular component
Evidence codes: IBA biological aspect of ancestor; IDA direct assay; IEA electronic annotation; ISO sequence orthology

Genes annotated directly (7):
- Abhd2 (abhydrolase domain containing 2, acylglycerol lipase): is active in, IBA | located in, ISO
- Ccr6 (C-C motif chemokine receptor 6): located in, IEA; ISO
- Gpx5 (glutathione peroxidase 5): located in, ISO
- Hsp90aa1 (heat shock protein 90 alpha family class A member 1): located in, IDA PMID:24478030; IEA
- Hsp90ab1 (heat shock protein 90 alpha family class B member 1): located in, IEA
- Lyzl6 (lysozyme-like 6): located in, ISO
- Tmem95 (transmembrane protein 95): located in, IEA

Further genes annotated to more specific terms (12):
Adam21, Opn4, Rho, Adam1b, Adam29, Adam34, Adam1a, Adam26a, Adam25, Adam34l, Adam30, Adam24
